Organism: Homo sapiens
Source: Harmonizome dataset GO Biological Process Annotations 2015
Set type: biological process

Genes (11):
ABCG1, AGT, AGTR1, APOA2, APOB, APOE, CETP, LIPC, MPO, PLA2G2A, PLA2G7

Set: low-density lipoprotein particle remodeling
The acquisition, loss or modification of a protein or lipid within a low-density lipoprotein particle, including the hydrolysis of triglyceride by hepatic lipase, with the subsequent loss of free fatty acid, and the transfer of cholesterol esters from LDL to a triglyceride-rich lipoprotein particle by cholesteryl ester transfer protein (CETP), with the simultaneous transfer of triglyceride to LDL. (Gene Ontology, GO_0034374)
Link: http://amigo.geneontology.org/amigo/term/GO:0034374
